Calmodulin-dependent kinase II (CAMKK2)
Therapeutic Target Database, patented-recorded target

Gene: CAMKK2
Synonyms: KIAA0787; Calcium/calmodulin-dependent protein kinase kinase beta; Calcium/calmodulin-dependent protein kinase kinase 2; CaMKK beta; CaMKK 2; CaM-kinase kinase beta; CaM-kinase kinase 2; CaM-KK beta; CaM-KK 2; CAMKKB
Class: Kinase
EC number: EC 2.7.11.17
Function: Calcium/calmodulin-dependent protein kinase belonging to a proposed calcium-triggered signaling cascade involved in a number of cellular processes. Isoform 1, isoform 2 and isoform 3 phosphorylate CAMK1 and CAMK4. Isoform 3 phosphorylates CAMK1D. Isoform 4, isoform 5 and isoform 6 lacking part of the calmodulin-binding domain are inactive. Efficiently phosphorylates 5'-AMP-activated protein kinase (AMPK) trimer, including that consisting of PRKAA1, PRKAB1 and PRKAG1. This phosphorylation is stimulated in response to Ca(2+) signals (By similarity). Seems to be involved in hippocampal activation of CREB1 (By similarity). May play a role in neurite growth. Isoform 3 may promote neurite elongation, while isoform 1 may promoter neurite branching.

Drugs by highest clinical status
Patented: US9623028, Compound 101 (inhibitor); CQ7 (inhibitor); US9623028, Compound 79 (inhibitor)
Investigative: STO609 (inhibitor); PMID22136433C20 (inhibitor)
